Organism: Arabidopsis thaliana
Source: Gene Ontology annotations
Aspect: biological process
Evidence codes: IBA biological aspect of ancestor; IGI genetic interaction; IMP mutant phenotype

Genes annotated directly (6):
- RPL (POX (plant homeobox) family protein): acts upstream of or within, IGI with BLH8 PMID:15120075
- AGL14 (AGAMOUS-like 14): involved in, IMP PMID:25636918
- RING1B (RING 1B): involved in, IMP PMID:19097900; IBA
- BLH8 (BEL1-like homeodomain 8): acts upstream of or within, IGI with RPL PMID:15120075
- SEP4 (K-box region and MADS-box transcription factor family protein): acts upstream of or within, IMP PMID:15530395
- RING1A (RING 1A): involved in, IMP PMID:19097900; IBA

GO term: maintenance of floral meristem identity
The process in which an organism retains a population of floral meristem cells, preventing the commitment of all stem cell progeny to a differentiated cell fate.
Identifier: GO:0010076
Parent terms: is a maintenance of meristem identity
